Organism: Homo sapiens
Source: Gene Ontology annotations
Aspect: biological process
Evidence codes: IDA direct assay; IEA electronic annotation

Genes annotated directly (2):
- MAP2K3 (mitogen-activated protein kinase kinase 3): involved in, IEA
- MAPK13 (mitogen-activated protein kinase 13): involved in, IDA PMID:9218798

GO term: cellular response to sorbitol
Any process that results in a change in state or activity of a cell (in terms of movement, secretion, enzyme production, gene expression, etc.) as a result of a sorbitol stimulus.
Identifier: GO:0072709
Synonyms: cellular response to glucitol
Parent terms: is a cellular response to carbohydrate stimulus; is a response to sorbitol
